microRNA set: polyprenol catabolic process (GO:0016095)
Species: Mus musculus
Database: miEAA, GO Annotations indirect mature

microRNAs (1):
mmu-miR-741-3p
